# Ankle Weakness

Organism: Homo sapiens
Source: Harmonizome dataset DisGeNET Gene-Phenotype Associations
Set type: phenotype
Association: gene-phenotype associations curated from genetic association studies
Measurement: genetic association by data aggregation from genome-wide association and other genetic association studies

Genes (16):
CHRNA1, LRP4, BSCL2, LDB3, CHRND, RAPSN, SCN4A, COL13A1, MATR3, AK9, AGRN, TTN, DOK7, MUSK, CHRNE, CHRNB1

Link: https://www.disgenet.org/browser/0/1/0/C2228039
